Organism: Homo sapiens
Source: ChIP-Atlas target genes
Method: ChIP-seq peaks within 1 kb of the transcription start site, averaged over public experiments; at most 1,000 genes are listed

Genes ranked by mean peak score (1000):
NPAS4, IQSEC3, XKR7, HTR5A, RAB37, CPLX2, GLRA1, L1CAM, MTRNR2L2, CELSR3, RANBP3, INSM2, BARHL1, CHGB, MTRNR2L8, SNAP25, LHFPL5, NTSR2, EPHA10, ABCC6, GDAP1L1, CDIP1, MAPK8IP2, STX16, HES3,
PMS2, AIMP2, GCFC2, MTF2, KATNA1, IPO4, LEMD3, DDX1, KDM3A, MED23, TIGD1, HPCA, EIF4E2, SRRM3, H4C12, IKZF3, NME1-NME2, NME1, KCNK12, KANSL3, DTD2, PLEKHM3, ANK1, DCP1A, CCDC92B,
CHRNB2, RFC1, VGF, PTPRS, OGDHL, NPPB, LRRC59, NEURL2, CTSA, SLC39A3, PIK3R3, RBM28, ANKRD36, RABGGTA, USPL1, HMGB1, SCFD1, GTF3C3, CCDC88A, EIF4A3, SLC7A6OS, PRMT7, MRPL44, SCRT2, SLC12A5,
TBC1D13, MMP24, TMEM242, SCRT1, SLC25A10, SEZ6, UBE2Q1, CDK5RAP1, RNF130, STMN3, VTA1, NMBR, INTS12, GSTCD, HEATR5A, ODC1, NUF2, FRA10AC1, TMEM106B, MFF, ANKRD36C, FAM227B, DTWD1, PSMF1, STAT3,
DHDDS, PTPRN, GRM1, IRF9, HECTD1, EVI5, SCGN, HEMK2, SLC44A1, DPY19L4, LTV1, POLR2J3, MOB4, CHRM4, HBQ1, NSFL1C, METTL9, NOL7, MRPL38, PEX3, ADAT2, MTIF2, KDM1A, CCNL1, SCAND1,
PRKDC, MCM4, DNAJC6, ESCO1, OPA1, LDAH, CASC3, RPS7, RAD54L2, CMTR2, NBPF1, PCNA, VWC2L, SLBP, GINS1, PGBD5, WDR36, GTF2H2, FAN1, SPOP, SNRPB, ACAD9, ZNF337, PRMT5, COPS7B,
DYNLT2, ERMARD, RBM45, G6PC3, NDUFAF5, ESF1, CNTRL, C5, RMND5A, PGRMC2, MRPL40, HIRA, ZNF292, IFT38, DRG2, HDAC2, WDR35, COPS8, NRL, AATF, SST, LUC7L, PET117, KAT14, CCDC107,
GTF2H2C, FANCL, TRIP4, EIF2D, HSPE1-MOB4, HSPE1, HSPD1, RANBP2, KIF16B, DCAF11, MDP1, CSTF1, AURKA, ZNF391, RSPH3, TACO1, DNAH14, GTF2H2C_2, AGPS, LDHA, CERS6, SLC45A4, NABP1, SVOP, TMEM181,
USP14, ATIC, STX18, GMCL1, EPM2A, C14orf119, ACIN1, TRMT61B, POLR2C, G2E3, FITM2, CPPED1, WTAP, SOD2, SF3B6, FAM228B, H4C11, SEC62, SNRPB2, PNPT1, SAYSD1, TINF2, POLR3E, RPL37, ENO1,
CCNC, CTNNB1, MRPL39, FAM133B, SNX17, EIF2B4, ABCA3, NRSN1, AARS2, RTF2, C10orf88, ANKAR, PHF3, KLF11, ZC3H6, UNC80, SEC14L1, CRH, PDE1C, GPCPD1, AIP, FOXN2, ZFYVE27, TMEM222, SMARCD2,
RAB5IF, AURKAIP1, TRMT6, SLC35A3, NAA20, MCM8, SCAMP5, NHLRC1, TOMM5, NOC3L, HMGA1, SLC30A6, MRPS23, MNAT1, CDCA7, PSMD3, TSLIG3B, NDUFA12, TOB2, TMEM186, TEFM, SRP54, PMM2, EAPP, ACTR3,
WASHC2C, NCOA3, H4C3, ABCF1, MRPS31, FBXL17, PHF1, TMA16, MIA2, ZNF23, USP37, RBM18, NCOA5, MRRF, CNOT9, CEP295, CYB5R4, SLC25A21, PKP4, PFDN1, NDUFS3, KBTBD4, COMMD1, SRSF2, MFSD11,
RAD50, LONP2, ABCC11, UGGT1, BAIAP2, GORASP2, TMEM41A, PAQR4, DDX18, SLC25A51, SAR1B, MARCHF4, NDUFAF1, DHRS4L2, USP4, GOT2, SEC24A, MRPL16, BIRC6, ZCCHC3, STAT1, SNRPD1, CNPY3, ZNF3, LOC112694756,
SEC23A, PUM2, CPNE4, HDAC4, ZCCHC7, UCHL5, RO60, AAR2, SF3A3, HDDC2, CCT4, TRAF6, RPL31, RAG1, MARCHF7, AGMAT, TTPAL, PTP4A2, SCAF11, RPS15, LAMP1, ANKRD36B, MTX2, AP3S2, PTDSS1,
NUP54, MTERF3, ZNFX1, SGTA, PPP4R3B, SNAP47, JMJD4, PSMD9, NDUFAB1, HPD, CDC16, TVP23B, RNASEH1, UCKL1, SLX4IP, SARAF, VPS29, TRIM74, RAD9B, CHGA, ALG10, ZSCAN30, TOP3B, PMVK, LRRC37A3,
AHI1, ZNF84, VRK2, USP30, SLC24A1, MSL2, INTS14, TSEN15, NECAP2, EXOSC6, OSGEPL1, MIPOL1, C17orf75, ACSL3, DCAF10, WFDC3, TATDN3, NSL1, DNTTIP1, ALG1, E2F6, TBC1D19, SGF29, MPHOSPH10, MCEE,
CENPA, UBAP2L, MTERF1, ENOSF1, LTAP1, SYP, STK4, EBAG9, ZNF76, SLC25A36, ATR, RPL27, MFAP3, KIAA1586, FOXJ3, FAM114A2, RPS20, FUS, RPL5, MRPL58, MRPL21, IGHMBP2, FMNL3, IFT56, RPL37A,
RIF1, HEXA, TUBGCP3, RALGAPA1, LRP2BP, ANKRD37, TRPC4AP, POLG, PARL, GEMIN2, NUS1, CACYBP, NOP14, MRPL3, GRK4, MRPL53, ATXN2L, WASHC4, TARS3, RRN3, RMDN2, ATP5F1E, TMEM230, NDUFS7, ANAPC11,
ALYREF, UTP11, PPM1H, TSEN54, RWDD1, CLK1, CASKIN2, RDH14, CRLS1, ZNF341, XKR9, TMX4, PTPN4, MRS2, LACTB2, DNAJC11, CRBN, CNPPD1, SPRYD4, PPP1R3C, NSUN5, BRMS1L, SPAG16, PRDX1, EFCAB13,
TRIM67, HAAO, TOMM34, SNX5, MGME1, TCAIM, CPSF1, BCL7B, TPH2, FAM3C, TTC4, TMEM18, NOB1, CCAR2, SFT2D3, RBL1, PMS1, ORMDL1, GNE, RBSN, BUD13, LRP6, VPS33A, TRIM44, TBCD,
COPS6, WDR11, THOC3, NCBP3, MED31, MAT2A, GZF1, DHX8, C17orf100, SRSF6, SOS1, RAD23A, DBI, C2orf76, ZSWIM7, XRN2, TTC19, PRKCE, POLE4, TTLL4, TM9SF1, SNRPG, COQ9, COIL, CIAPIN1,
CFDP1, MTMR2, LATS1, GPR6, DIABLO, SSBP1, BICDL1, PSMD7, CPQ, PIKFYVE, PEDS1-UBE2V1, PEDS1, DHRS4, CWC25, UNC50, EPHX2, COA5, TMX3, TMEM169, PTGES3, PECR, NR1D1, MITD1, CCDC102B, THUMPD3,
TAF1B, SPAG4, ARL6IP1, WDR33, SURF6, SDHAF3, PSMA1, LTBR, ERCC5, PARP2, H4C15, H4C14, EZH1, CBFA2T2, RABL2B, NAGK, EFTUD2, DNAAF19, ZNF473, VRK3, THUMPD1, PALB2, HBS1L, DCTN5, MRPL45,
CCDC83, ATP7B, ALG11, STAU1, NAT10, MAPK14, DDX27, C6orf89, TMEM101, GINS3, ZMPSTE24, SMIM26, METTL5, CYP20A1, RGPD8, RGPD6, RGPD5, PSMA6, MLLT1, HM13, DNAJA2, ZNF184, SNRPC, LAMTOR5, ALG10B,
PPP1CB, GDAP1, SLC25A13, RBM12, PDRG1, PDE4C, HUS1, CPNE1, ARFGAP3, NFKBIA, EEF2K, EDEM2, TSN, SRSF11, RFESD, PYGB, LRRC40, CITED2, RARS1, MRPS18C, HELQ, ERLEC1, DDX46, ASB3, TUBG2,
RPS15A, AHCY, SRP68, UCHL3, GDI2, COMMD6, ATAD2B, CRNKL1, CFAP61, AGK, MTG1, PIP4P1, DCTN1, MYH7B, GSTA4, GSS, DSTYK, ZNG1B, TSPAN10, NPLOC4, OXA1L, NDUFA10, BPTF, OLA1, MTHFD2L,
GID8, FRG1, FGFBP3, EPS8, DIDO1, DDX19A, COPS7A, CKLF-CMTM1, CKLF, TOB1, KIZ, COX16, SUPT3H, STK25, PABPN1, MMADHC, PRPF6, CCDC59, ASCC1, ANAPC16, KIFC1, CDC73, PYURF, PIGY, HERC3,
THOC1, NET1, RNMT, KIF2A, MIMS1, DARS1, AQR, ZBTB35, VARS2, UQCC1, UBE2D3, TXNDC9, THTPA, OXSM, NOL10, NGLY1, EIF5B, CISD2, TIPARP, SNF8, POFUT3, FUCA2, ALKBH3, RBBP9, C7orf25,
ZFR, DNMT3A, ATP5MC2, ZFP1, DNTTIP2, TRIP11, GOPC, MRPS5, DCPS, ANO10, ABHD5, SUMF2, STT3B, NUP62, IL4I1, ATF5, ACTL6B, TTC7A, OSBPL8, NOL11, MCFD2, ICAM1, FAM177A1, CCDC43, TRMT2A,
TRIM37, TBCB, SF3A2, RANBP1, POLR2I, PLEKHJ1, MTHFD1L, DGCR8, MRPL19, ABCB6, TRDMT1, STEAP1, RMND1, PHF20, MRPS15, MBIP, IL18R1, DCPH1, TPRKB, REX1BD, HINT3, CCNDBP1, ZNF706, WDR45B, VSNL1,
UFL1, ROMO1, P4HA1, NFS1, METTL8, IARS1, DCAF17, TRAPPC12, NUCLEOLIN, CAMLG, SNRNP200, SLC25A40, ITGB3BP, EFCAB7, DBF4, AP3B2, NFE2L2, IDH3B, CSE1L, COMMD2, TCFL5, MEIS1, MARCHF8, GXYLT1, ZBTB9,
SECISBP2, POLR1B, GEMIN7, EIF2S2, CTR9, CISD1, CEP83, SYS1, ID2, CCN2, AMZ2, AFTPH, SLC35F5, RSL1D1, BBS5, RNF43, PPA2, PIGU, BLOC1S5, ACYP2, USP40, TK1, R3HCC1, FDXR, DNAJC10,
CDK4, ZNF593, ZNF165, TEX10, MIS18BP1, CYCS, C1orf232, SEC11A, NFAT5, MC1R, DPY30, ZNF219, TSSC4, TRA2B, TMEM268, RPS3A, PPIP5K2, GIN1, TMED7-TICAM2, TMED7, HNRNPDL, ENOPH1, ZNF770, ZNF326, WRNIP1,
WDFY1, TTC8, TRIM27, PSMD12, KDM2A, HNRNPF, ZNF638, ZGPAT, SDHAF4, RNF149, PLD6, PCID2, LMCD1, SACK1D, CUL4A, ARFRP1, SLC9A8, RPL22, MORN2, ITGAV, HES6, GTF3A, DHX57, DCP1B, TTC17,
NAGA, MMAA, BMS1, ATP6V1B2, ZNF461, ZC3H15, POLR3B, NEU4, DDX56, DCLRE1C, CEP68, ATG10, UTP3, TTI1, TRIAP1, SULT6B1, RPRD1B, RETSAT, PREPL, LSM2, LARP1, CEBPZOS, CAMKMT, C4B_2, C4B,
ACY1, RNF14, PPIL3, PBLD, NIF3L1, MOGAT1, HNRNPH3, GOLGA4, TRMU, SAAL1, GCA, GATAD2A, BRIX1, ABHD12, XYLB, ITFG2, EXOC2, TOMM22, NRSN2, MFSD1, EEA1, CPE, TGOLN2, SMAD5, REXO5,
PCDH9, NUP107, ERI2, ZBTB45, DYNC2I1, COG7, CES2, ALKBH2, ADAM17, VIRMA, RAB10, PBK, MRTFB, MRPL17, DPP8, TAF3, FAM162A, CNEP1R1, MIX23, ASXL1, MDC1, SLX9, CHMP7, CFAP20, CDK5RAP3,
ZKSCAN2, TMEM14B, PAXBP1, GFPT1, ADPGK, SUMF1, RNF19B, PCMTD2, NPRL2, CYB561D2, HAPSTR1, TBC1D15, RETREG2, FZD5, CEP120, ARL8B, ZNF425, ZNF398, ZNF212, SIRT5, NHEJ1, LOC389831, FBXO31, SDR39U1, RRP1B,
HSF2BP, H4C4, ATG16L1, ZKSCAN8, OTUD7B, CLTC, ATG5, SLC25A32, SEH1L, RUVBL1, NT5DC1, MATCAP2, H1-2, EEFSEC, DCAF13, CUL9, CLN5, ADK, UBFD1, PRRC2B, MIEN1, EIF3CL, EIF3C, EARS2, DHX9,
UBXN4, KHK, BOD1L1, AKAP10, KRR1, KRI1, KCTD5, KCNH6, DUSP28, DSN1, DNA2, DMAP1, ANKMY1, ZSCAN12, PIGF, PEBP1, DHRS4L1, CRIPT, C18orf21, C16orf46, AGGF1, ZNF286A, TRAPPC6B, SMIM13, SLC35B3

Factor: ZNF772 (zinc finger protein 772)
